histone octamer slider activity
Candida parapsilosis CDC317, Gene Ontology annotations

A chromatin remodeler activity that slides core histone octamers along chromosomal DNA.

Identifier: GO:0140751
Synonyms: histone octamer sliding activity
Parent terms: is a ATP-dependent chromatin remodeler activity
Aspect: molecular function
Evidence codes: IEA electronic annotation

Genes annotated directly (1):
- SNF2 (SWI/SNF catalytic subunit): enables, IEA
